# hypogonadotropic hypogonadism 25 with anosmia

Organism: Homo sapiens
Source: GenCC gene-disease validity submissions

Genes (1):
- NDNF (neuron derived neurotrophic factor): strong (autosomal dominant, Labcorp Genetics (formerly Invitae)) PMID:31883645; moderate (autosomal dominant, PanelApp Australia) PMID:31883645; strong (autosomal dominant, G2P) PMID:31883645

Identifier: MONDO:0030010
